r3 part of reticulotegmental nucleus, shell portion
Mus musculus (genes given as human orthologs), Harmonizome dataset Allen Brain Atlas Adult Mouse Brain Tissue Gene Expression Profiles

Set type: tissue
Association: gene-tissue associations by differential expression of gene across tissues
Measurement: gene expression by in situ hybridization

High expression (546):
TUFM, COPG1, OSBPL5, SCG3, EFR3A, SPP1, SIPA1L2, SLC4A3, COX14, CDH23, A1BG, SEMA3E, SUCLG1, INA, CARMIL2, TAGLN3, VPS52, ZNF384, RGS6, TSSK4, MAP1B, HSD17B7, MRAP2, TMEM127, MGAT5,
FAM163A, IL1RAPL2, NDUFB9, UAP1, ROPN1L, CISH, APBA1, IRX2, GLCCI1, CCDC124, CLCA2, ARL4C, COX4I1, ZNF385B, ITGB5, B3GAT3, HECW1, NAPB, ELMO1, CHCHD2, CDH7, CNTNAP4, C10orf88, COTL1, PCMTD1,
VDAC1, ERMP1, IQCJ, GLS, DTNB, CRTAC1, NEU2, EEF1D, CDK14, COQ7, BECN1, NDFIP1, RTN2, DIP2C, NR1H4, CDAN1, FNDC10, VGF, MRPL43, LPCAT1, GFOD1, GLRB, PGGHG, PREPL, AP3S2,
CAPNS1, EFR3B, COX7B, PDGFRL, NAPG, KIF26B, PHF20, TLE2, UTRN, PCNP, LONP1, ACRBP, SPNS2, ZCCHC17, ABHD6, TMCC2, TTC9, SDCBP, CREBZF, ABHD12, CACNG1, COL27A1, RORC, SEC24A, TSFM,
DAPK3, GASK1A, FGFR1, PDE6C, DMXL2, PFDN4, TMX2, IFNK, SPTLC3, ATP6V0A1, RAB30, XDH, POU2AF3, CD72, GRM8, DLST, TAS2R7, SNX3, CAPN1, FEZ2, GMPS, OPTN, NECAP1, RAB6B, MCM3,
BAP1, ARHGEF10L, ST3GAL3, ATP5PB, CCDC8, PSMD14, TUBGCP6, TLE5, AMBN, CPLX1, FHIP2A, CHRM2, SUPT16H, PPP1R3A, CAMK2G, FSTL1, NDRG4, ACBD4, EMD, LRP11, DNAJC1, BBS5, TOM1L2, CCNE1, SRGAP3,
PDZD7, ARMH4, SLC24A2, DGUOK, CDC42BPG, GNAT2, AGR3, PSMA1, LDLRAP1, ST3GAL1, SLC22A23, DENND4B, ADAMTS2, MAGEB5, WDR74, PAQR8, WARS1, QPRT, WDTC1, HDAC4, GOT2, SIRT4, ZNF106, NDUFS1, CSNK1D,
KCNA2, CUEDC2, HIF3A, MAP1LC3B, ATP5MC1, BCAS3, RRAGB, GALNTL5, TATDN3, NAPSA, USP48, ANXA5, ST6GAL2, SNX14, TOR1AIP2, RABAC1, VSNL1, C11orf87, FUNDC2, DOCK5, RCHY1, PEBP1, FH, KLHL34, NRIP2,
TCF25, TCF12, RAB29, GABPB2, NANOG, SERAC1, DPP8, CHAF1A, EIF2B3, ADAMDEC1, ST6GALNAC4, OGDH, DDT, TRIP11, PTK6, INTS3, COPS3, TBXAS1, ILRUN, NDUFA6, SOWAHB, CASP2, DEPTOR, CDR2L, PPP4R1,
CCDC89, ATP6V0E2, DIXDC1, CCDC39, SNAP91, SEMA6D, GPCPD1, ELAVL2, VPS37A, PSMB7, PLD1, CLEC4D, HOXA4, YIF1A, MCRIP1, STK39, STXBP1, DGKQ, SNPH, TAS2R46, NDUFA10, EIF4G3, EMC4, DNA2, PSMC2,
HAPLN4, HDX, EVA1B, OXR1, WEE1, HSPBP1, RNF152, PLB1, SPAST, SLC35H1, NDST4, ABRAXAS2, CA3, CHRNE, LMOD2, SLC2A6, ANXA4, ABCA7, ABRA, DNAJA2, UNKL, COPE, ACADM, MRPL45, AK4,
CLRN3, AKAP8, LAMA1, MNS1, PAIP2, AGAP1, FNDC8, METAP1, MARK4, ALLC, FAM78B, NDUFAF5, HEXIM1, MSANTD4, TONSL, GTPBP8, PSMD5, IL22RA1, SEC16B, ATP6V1A, ACRV1, SRXN1, PLXNB3, TFRC, ATXN7L3,
CABP7, CLOCK, ATP8A2, FBN2, GOT1, DNLZ, ANKS3, SACK1D, FGD5, STK3, MAP4K4, CYB5R4, PNPO, UBAP1, STAT6, RAP1GDS1, COQ5, PCDHB16, DLG3, PDRG1, ALOX5, YWHAZ, VAPA, SPR, HMGA1,
LYNX1, PANX2, USP39, IFNA4, MYOM3, OR13C8, IL11RA, SF3B2, SMTNL2, CHAF1B, DDX1, NRIP3, PLEKHF2, SLC27A3, KLHL42, EMC9, ZNF217, PHYKPL, MKKS, MAPK13, RAD50, MIA3, EMILIN3, CHCHD1, TBC1D2B,
NACC2, RPL37, VSTM4, MINDY1, MEPE, RNF41, MRPL35, ZNF665, CYP2S1, TMED9, SCN8A, PTGER2, CDCA7, DUS2, COX5A, TBX15, DNAJC5G, GP9, AIG1, ORC3, ANKRD35, ELF4, YES1, RAF1, SPCS1,
C1orf216, ORAI1, TNN, WWOX, LRRC34, CS, PARG, PSMD2, MRPL10, FCF1, ADORA1, SLC7A2, GGCT, ZSCAN29, GTPBP1, CREB3, MSS51, ADPGK, CHCHD3, KLHDC3, BICD1, ZHX1, MACO1, CTHRC1, OASL,
FOXN2, MLLT11, CCDC71L, TRIM8, DBX1, ZRANB1, CLIC6, RNF115, LOC101928991, SOCS5, STX1B, TMED4, PABPC5, NEFH, PCDHAC1, MRPS7, CKAP5, MROH7, UROD, ATMIN, RNF166, ZSWIM7, PLAAT1, MRPS18A, COPS5,
ESRRB, TTC21B, DDIAS, RAMAC, EIF2AK1, FABP3, THY1, CASC3, NAP1L2, ARMC6, ESRRG, ABCF2, ACOT13, ABCA5, PHACTR3, ATP5MC3, MYO1A, PUSL1, NSUN4, INTS12, RHOV, INSL6, CSDC2, AVPR2, C1orf74,
TOMM34, SLC16A12, SLC36A4, RB1CC1, KRT84, SLC25A29, MRPS9, SYNGR1, SNRNP25, MAP7D2, LIG3, DCP1B, GLP1R, RNF19B, POC1B, ATP8B1, MPP4, PDPK1, PKNOX1, LGMN, NIPBL, ATG3, ATP6V0A2, OXSR1, CAST,
WDR75, AK1, PHOSPHO2, SNRNP48, APC, FSD1, ALDH16A1, ATP5F1C, PHB2, BRCA2, BTBD6, CLASP2, DPYSL4, CDYL2, GPR137, UBE4A, PCBP3, BPIFB1, BRWD1, PDCD1, SPTSSB, FBXO17, GGACT, OSBPL6, TSLIG3C,
HGSNAT, ZDHHC12, GABBR2, GCNT2, SIAH2, HSP90AB1, ATP5PF, BIN3, IGFBP5, ZYX, SLC36A1, TRMT112, EMC10, ABHD8, HK1, ZNF169, FGF19, DYNC1I1, TPMT, AIFM3, TLE6, FOXD4, SIGLEC8, BRI3BP, TTF2,
MVB12B, CNBD2, NT5C2, UCMA, ANKRD28, ZNF790, ACTL6A, MSTO1, CIMAP1D, PFKFB2, ATPSCKMT, TXNL4A, UQCRHL, FIBIN, COL12A1, USP50, SEMA4C, ZNF865, PRXL2B, PAK1IP1, MAP1A

Low expression (422):
PNMA3, EYA2, KCNK5, NPM3, ANG, SIRPA, PDE7B, LYG2, DRP2, RBPMS, GPBP1, CALB1, HERC6, SIX6, PCDHGA12, INPP5D, ECRG4, COL4A1, SCUBE2, SLC4A5, ASIC2, PCDHGA5, GNAI1, BAG4, ASTN2,
SELENBP1, BMP2K, EQTN, ANKRD45, FOXC1, SH3TC2, HNRNPA2B1, VRK1, DLC1, GDPGP1, PGM5, LTBR, FRMD6, IL7R, DNAAF19, SRA1, PRELID2, PCGF5, PTPRK, SYT10, WNK4, STAG3, MAN1A1, PTER, PRSS46P,
PWWP3B, DNAH5, PCDHGA9, RAB3C, STOML3, IKZF4, GPRASP1, RCAN1, MPP2, ZDHHC2, FXN, TMOD4, TAS2R31, STRA6, CACNA1G, TRAPPC6A, DNAH10, PLPP5, IL1RAP, SCUBE1, TMEM213, PLEKHH2, RTN4RL2, GFER, S100A13,
FADS2, TERF2, CAMK1, NR2F1, G2E3, ODAD2, CDT1, GKN1, CENPK, SHROOM4, MSN, SLC24A5, PSMD8, TTC16, FEZF2, ORMDL2, ABCA8, LAMC2, ASRGL1, CNTN5, ADGRA1, AMOTL2, GALR3, LYPD8, SYCP2,
GPR33, DNAAF3, CSRNP3, GALNT13, CREB3L4, LAMC1, TREX2, INF2, APOA1, PRKCG, RS1, PCDH20, GKN2, TMEM42, MRAS, AJAP1, HOXD3, KIRREL3, GAL3ST2, SPZ1, OR52J3, TMEM263, ATAD5, CLEC12B, C2orf80,
ZMYND10, CELF3, CTNNB1, ORAI3, CCDC175, B9D1, PFKFB4, TAC1, TTPAL, MET, PLXNB2, TMEM38A, TTC36, RIPOR2, LIAT1, OR51D1, PIGW, DOT1L, CFAP184, OR51A7, BHLHE23, ADAM12, MFAP5, KRT27, HEY2,
STKLD1, ERLIN2, TNFRSF18, KCNK4, CCDC182, SAXO2, BSND, ATXN1, ID4, ZNF502, CYP2C8, SAMD14, DLG2, GAS7, ITGBL1, KCNIP2, TM4SF1, POLR1F, ETS2, ZPBP, LIN54, MROH9, SLITRK1, BDH2, CAPG,
LEPR, CCDC73, PM20D2, ZMAT1, AFAP1, VWA5B1, TMEM212, BRINP2, MMP16, CNPPD1, SPATS2L, RO60, SIGLECL1, CDC40, DTX3, LRATD1, AQP1, CNBP, TTC28, OPN1SW, HRH3, ZDHHC17, LSM6, TNFRSF1A, FYRD1,
IGFBP7, KCTD13, ZNF365, MMD2, CEP57, PXDN, TRIM40, DHRS7B, CPED1, SPATA25, IFT172, SENP1, TICAM1, MAN2A2, RBM39, SLC26A9, PTCHD3, SPMIP10, MIER2, DPYD, RBM34, CFAP53, DNMT3L, TRIM45, KIAA0040,
NNAT, UMODL1, TOM1L1, SHISA7, RFX4, CDIN1, SOX2, H2AC25, PEA15, GPD2, SPHKAP, CCDC181, GINS3, NEK6, SOX14, ST8SIA2, LYPD6, ASIC4, FNDC3A, PEX7, ADGRL3, ELMO2, NNMT, LOC152586, CEP295NL,
TRAM1, ATF7IP2, JAZF1, CLSTN2, RPS6KB2, DRC5, IFT57, GEMIN8, SPRR3, TMEM47, PLCB1, SHC1, SRSF7, GRIA2, RGR, H2BC17, PRKAA2, SLC44A5, MST1R, SFPQ, GRXCR1, KHDRBS2, CD84, SHISAL1, ANKMY1,
LGALS4, IER5L, ATP4B, FKBP5, CUX2, RUMY1, MRC2, GSTK1, KDM8, CDH4, PP2D1, AP4S1, CA12, SERPINB9, KCNIP1, MAP3K14, MINDY4, SERP2, TMEM8B, PCGF2, NECAB1, ACTN1, OAS3, DZIP1L, CLDN17,
GRIA1, MMD, KLC3, GALNT18, SAXO6, SYT6, SMAD2, GNAI2, DNAI3, TSLIG3A, GORASP1, TRIM55, MAGI2, FABP2, PCK2, ICAM5, TMEM63C, CHMP6, CLEC6A, XKR4, SYNGAP1, ATXN7, RFT1, CA7, CGREF1,
CBLN1, MYBPC1, ZNF335, OOSP2, NCAN, ERC2, SF3B1, LOC101928761, CXCR3, CPNE2, LHX2, MLPH, HES5, THOC1, MBD3, SPOCK3, MAB21L4, VANGL1, PPP6R1, PDE11A, FRS2, SORCS3, LARGE1, HK3, DAB2,
PBLD, THSD7A, PPP1R16B, IL5RA, CADPS2, LGSN, LHPP, MCUB, MYCL, LPAR2, TEX56P, TDRD6, GZMA, ELFN1, LINGO3, KLK8, SORCS2, BPIFC, CYP3A7, TTN, RIMS3, ZP2, GSE1, IZUMO1R, OR5AR1,
LIMD2, DSCAML1, SLC25A14, PIK3R1, GABRG2, FAM228B, SIX2, TSNAXIP1, EPC2, SPATA46, NOC4L, GRM3, RBM22, THBS2, FXYD7, GABRA5, PDE8B, ACAP3, ARHGAP33, TBPL2, NEO1, TRIM65, ZC3H3, BCAR3, HK2,
CD68, DDX17, CHST11, NEUROD4, POR, COL1A2, CACNA1H, HEXD, RAPGEFL1, CEP57L1, FOXP4, ACVR2B, SLC25A18, DKK3, MCOLN2, B3GNT2, PPP1R17, MPHOSPH10, PRXL2A, GAP43, GFRA2, RAMP3
